Organism: Homo sapiens
Source: Gene Ontology annotations
Aspect: molecular function
Evidence codes: EXP inferred from experiment; IBA biological aspect of ancestor; IDA direct assay; IEA electronic annotation; ISS sequence or structural similarity; TAS traceable author statement

Genes annotated directly (6):
- SLC12A4 (solute carrier family 12 member 4): enables, EXP PMID:10913127; IDA PMID:34031912; TAS PMID:8663127; TAS; 4 more
- SLC12A5 (solute carrier family 12 member 5): enables, IDA PMID:12106695; TAS; IEA; IBA
- SLC12A6 (solute carrier family 12 member 6): enables, IDA PMID:10187864; IDA PMID:10600773; IDA PMID:11551954; IDA (occurs in plasma membrane; has target start location external side of plasma membrane; has target end location cytoplasmic side of plasma membrane) PMID:12657561; 6 more
- SLC12A7 (solute carrier family 12 member 7): enables, EXP PMID:10913127; TAS; IEA; ISS; 2 more
- SLC12A8 (solute carrier family 12 member 8): enables, IBA
- SLC12A9 (solute carrier family 12 member 9): enables, IBA

Further genes annotated to more specific terms (3):
SLC12A3, SLC12A2, SLC12A1

GO term: potassium:chloride symporter activity
Enables the transfer of a solute or solutes from one side of a membrane to the other according to the reaction: K+(out) + Cl-(out) = K+(in) + Cl-(in).
Identifier: GO:0015379
Parent terms: is a potassium ion transmembrane transporter activity; is a chloride:monoatomic cation symporter activity
Child terms with annotated genes: sodium:potassium:chloride symporter activity (3)
